AMDHD2 (Homo sapiens): relations recorded in MSigDB transcription factor motif sets

AMDHD2 has its expression controlled by ARNT; FOXF2; FOXQ1; JUN; MAX; MYC; TBP; ZIC2.